microRNA set: GO0072177 mesonephric duct development
Species: Homo sapiens
Database: miEAA, miRWalk GO mature

microRNAs (8):
hsa-miR-106b-5p, hsa-miR-17-5p, hsa-miR-21-5p, hsa-miR-26b-5p, hsa-miR-324-5p, hsa-miR-484, hsa-miR-615-3p, hsa-miR-93-5p
